Organism: Homo sapiens
Source: DISEASES (Jensen lab), knowledge channel; confidence from 1 to 5

Genes annotated directly (1):
- PGM3 (phosphoglucomutase 3): confidence 5, MedlinePlus

Term: immunodeficiency 23
A combined T cell and B cells immunodeficiency characterized by marked atopy and autoimmunity caused by increased T(H)2 and T(H)17 cytokine production by CD4(+) T cells, T-cell lymphopenia, reduced memory B-cell numbers, recurrent respiratory and skin infections beginning in early childhood, increased serum IgE, and variable developmental delay or intellectual impairment that has material basis in homozygous or compound heterozygous mutation in the PGM3 gene on chromosome 6q14.1.
Identifier: DOID:0111953
Synonyms: CID due to PGM3 deficiency; combined immunodeficiency due to PGM3 deficiency; IMD23; Immunodeficiency-Vasculitis-Myoclonus Syndrome; immunodeficiency with hyper IgE and cognitive impairment; IVMS
Parent terms: is a autosomal recessive disease; is a combined T cell and B cell immunodeficiency
